Organism: Mus musculus
Source: Alliance of Genome Resources disease annotations
Evidence codes: IEA electronic annotation; TAS traceable author statement

Associated genes (3):
- Fga (fibrinogen alpha chain): implicated via orthology, IEA based on FGA (Hsa), fga (Dre)
- Fgb (fibrinogen beta chain): implicated via orthology, IEA based on FGB (Hsa)
- Fgg (fibrinogen gamma chain): implicated, TAS (Fgg<tm1Fjc>) PMID:11891199 | implicated via orthology, IEA based on FGG (Hsa)

Disease: congenital afibrinogenemia
A blood coagulation disease that is characterized by an impaired blood clotting resulting from a lack deficiency of a the fibrinogen protein (coagulation factor I).
Identifier: DOID:2236
Synonyms: afibrinogenemia; AFIBRINOGENEMIA, CONGENITAL; afibrinogenemias; Congenital Afibrinogenaemia; Congenital Afibrinogenaemias; Congenital Afibrinogenemias
Parent terms: is a autosomal recessive disease; is a physical disorder; is a hemorrhagic disease; is a Inherited Blood Coagulation Disease; is a Coagulation Protein Disorders
